Organism: Mus musculus
Source: Gene Ontology annotations
Aspect: molecular function
Evidence codes: IBA biological aspect of ancestor; IDA direct assay; IEA electronic annotation; ISO sequence orthology; ISS sequence or structural similarity

Genes annotated directly (5):
- Ces1e (carboxylesterase 1E): enables, IDA (occurs in hepatocyte) PMID:19723663; IBA; ISO
- Lipe (lipase E, hormone sensitive type): enables, IDA PMID:15550674; ISO
- Plb1 (phospholipase B1): enables, IBA; ISO; IEA
- Pnlip (pancreatic lipase): enables, IDA (part of retinoid metabolic process) PMID:10769148
- Pnpla2 (patatin-like phospholipase domain containing 2): enables, IDA (part of retinoid metabolic process; occurs in hepatic stellate cell; occurs in cytosol) PMID:25732851; ISS; IEA; ISO

Genes annotated directly: enables, IBA (5):
- Ces2g (carboxylesterase 2G)
- Ces1c (carboxylesterase 1C)
- Ces2h (carboxylesterase 2H)
- Ces1a (carboxylesterase 1A)
- Ces1b (carboxylesterase 1B)

Genes annotated directly: enables, IBA; ISO (8):
- Cel (carboxyl ester lipase)
- Ces1d (carboxylesterase 1D)
- Ces1f (carboxylesterase 1F)
- Ces1g (carboxylesterase 1G)
- Ces1h (carboxylesterase 1H)
- Ces2a (carboxylesterase 2A)
- Ces2c (carboxylesterase 2C)
- Ces2e (carboxylesterase 2E)

Further genes annotated to more specific terms (1):
- Rpe65 (retinal pigment epithelium 65)

GO term: retinyl-palmitate esterase activity
Catalysis of the reaction: retinyl palmitate + H2O = retinol + palmitate + H+.
Identifier: GO:0050253
Parent terms: is a carboxylic ester hydrolase activity
Child terms with annotated genes: all-trans-retinyl-palmitate hydrolase, all-trans-retinol forming activity (10); all-trans-retinyl-palmitate hydrolase, 11-cis retinol forming activity (1)
